Organism: Mus musculus
Source: MSigDB 2026.2.Mm, Mammalian Phenotype Ontology

Members (41):
Vangl2, Ptk7, Dync2li1, Fuz, Rfx4, Rtel1, Apc, Gli2, Gpr161, Tedc2, C2cd3, Dll1, Foxa2, Intu, Noto, Ift88, Tctn3, Rbl2, Tmem107, Nodal, Foxp4, Disp1, Ppp1r35, Stil, Shh,
Robo3, Tctn1, Ferd3l, Arl13b, Ift172, Ift57, Hhat, Rpgrip1l, Sufu, Itgb8, Tctn2, Mks1, Arhgap35, Gas1, Ccp110, Cdk20

Gene list: MP_ABNORMAL_FLOOR_PLATE_MORPHOLOGY
any structural anomaly of the specialized glial structure (non-neuronal cells) situated at the ventral midline of the embryonic neural tube; this structure spans the anteroposterior axis from the midbrain to the tail regions, separating the left and right basal plates of the developing neural tube, and serves as an organizer to ventralize tissues in the embryo as well as to guide neuronal positioning and differentiation along the dorsoventral axis of the neural tube
Exact source: MP:0000925
